# meiotic chromosome separation

Organism: Sus scrofa
Source: Gene Ontology annotations
Aspect: biological process
Evidence codes: IBA biological aspect of ancestor

The process in which chromosomes are physically detached from each other during meiosis.

Genes annotated directly (1):
- ESPL1 (extra spindle pole bodies like 1, separase): involved in, IBA

Identifier: GO:0051307
Synonyms: chromosome separation during meiosis; meiotic chromosome resolution
Parent terms: is a chromosome separation; is a meiotic cell cycle process; part of meiotic chromosome segregation
